GO term: MyD88-dependent toll-like receptor signaling pathway
Species: Sus scrofa
Database: Gene Ontology annotations
Description: A toll-like receptor signaling pathway in which the MyD88 adaptor molecule mediates transduction of the signal. Toll-like receptors directly bind pattern motifs from a variety of microbial sources to initiate an innate immune response.
Identifier: GO:0002755
Synonyms: MyD88-dependent TLR signaling pathway; MyD88-dependent toll-like receptor signalling pathway
Parent terms: is a toll-like receptor signaling pathway
Aspect: biological process
Evidence codes: IBA biological aspect of ancestor; IDA direct assay; IEA electronic annotation

Genes annotated directly (2):
- HMGB1 (high mobility group box 1): involved in, IDA PMID:14660645
- TLR4 (toll like receptor 4): involved in, IBA; IEA

Genes annotated directly: involved in, IEA (4):
- HSPD1 (heat shock protein family D (Hsp60) member 1)
- MYD88 (MYD88 innate immune signal transduction adaptor)
- TLR6 (toll like receptor 6)
- TLR9 (toll like receptor 9)
